acetyl-CoA carboxylase activity
Schizosaccharomyces pombe, Gene Ontology annotations

Catalysis of the reaction: ATP + acetyl-CoA + HCO3- = ADP + phosphate + malonyl-CoA.

Identifier: GO:0003989
Parent terms: is a CoA carboxylase activity
Aspect: molecular function
Evidence codes: IBA biological aspect of ancestor; IEA electronic annotation; ISS sequence or structural similarity

Genes annotated directly (1):
- cut6 (acetyl-CoA/biotin carboxylase): enables, IEA; ISS; IBA
